# ACTR2

Organism: Homo sapiens
Source: Harmonizome dataset Pathway Commons Protein-Protein Interactions
Set type: interacting protein
Association: protein-protein associations from low-throughput or high-throughput protein-protein interaction data
Measurement: association by data aggregation

ARP2 actin-related protein 2 homolog (yeast). The specific function of this gene has not yet been determined; however, the protein it encodes is known to be a major constituent of the ARP2/3 complex. This complex is located at the cell surface and is essential to cell shape and motility through lamellipodial actin assembly and protrusion. Two transcript variants encoding different isoforms have been found for this gene. [provided by RefSeq, Jul 2008] (NCBI Entrez Gene Database, 10097)

Genes (1344):
ACAT1, PRP4K, NAA15, PPM1D, NDUFS3, HIC2, SEC61B, TF, SPECC1, PIK3R5, DHX16, KRT17, DSP, RAVER1, NUP107, RING1, TMPO, GMFB, IMMT, ARL2, RBM3, UCK2, CACYBP, SF3A1, POP1,
RPS8, IGF2BP2, ITGA4, DAZAP1, BLM, SRSF6, COPG2, COASY, ARHGEF2, EPS15, LAS1L, CHEK1, VPS33B, COPB1, DPF2, RPL17, EHMT1, ABCF3, PIK3C2G, PSMB6, POLR3D, IQGAP2, PRPF6, H4C6, BMP2,
YWHAG, PIK3R4, CBLB, MTDH, ARID1A, RPS2, EXOSC10, PAFAH1B3, LRRFIP2, DDX17, GTPBP4, HMGB2, KPNA1, BID, ENO1, ITPR3, EGFR, DYNC1H1, ARPC1B, HUWE1, PIK3CG, HNRNPL, TCP1, SH3GLB1, GTF3C3,
ARCN1, ARF5, DYNC1LI1, CIRBP, HSPA5, INTS8, HNRNPD, IGHG1, UBE2NL, IGF2R, BUB1B, TLN1, HNRNPC, MTA2, PIK3R6, ACP1, SNRPA, FERMT1, TRRAP, LYPLA1, SEPTIN7, BZW2, VARS1, DDX21, SMCHD1,
RAE1, RPL8, YTHDC2, RPL14, SRSF11, ACIN1, NR2F6, SRRM1, ANKHD1, BRD2, CAPN1, MCM5, PIN1, APOE, EEF1G, DMAP1, SMARCB1, RPL26, VPS51, MARK2, LDHA, PABPC4, SNRPA1, CCT6A, RAI14,
SMC2, SSRP1, RPRD1A, EIF1B, PPP3CA, SFI1, PPIH, MSH2, KRT7, HNRNPH3, DLST, CORO1C, RPL5, EXOSC6, MELK, RPL36, NONO, WRNIP1, RPL27A, SRSF10, EFL1, RBBP5, AIFM1, EIF3E, TANC2,
PARP1, EIF3H, POLR2E, HADHA, DOCK1, SHMT2, KIF11, PPP1R12A, SYK, OSGEP, ANXA6, CKAP5, RRP12, NUP210, RAC2, PHF5A, RPL22, ANAPC2, PDGFRB, LRPPRC, DDOST, KPNB1, THRAP3, CUL3, PLS3,
CCNT1, NCK2, EIF4G1, RAN, UPF1, RPS5, PTBP2, FYTTD1, EPS15L1, MIDEAS, DEK, CCT8, CAMK2D, ACTR3, THOC2, VAV2, TLN2, RHOQ, SRSF5, RXRB, CYCS, UMPS, EP400, SEC24C, SPECC1L,
TAF12, SMARCA4, RBM28, SHC1, ILF2, KIF27, INTS12, RTCB, DOCK5, CSNK2A1, DDX3X, PSMA3, CAPZB, ITGA5, EIF4G3, MYH10, NCOR2, WASF1, BRI3BP, KIF21A, RPL6, TCERG1, KRT19, RPL28, CHD8,
PKM, ARPC1A, DDX50, WDR1, PPID, DDX41, DIAPH1, KHSRP, NUCLEOLIN, NPM1, STAT3, UBD, EHD2, RPL36AL, PSIP1, MDN1, TOP2A, HNRNPK, NUP37, MORF4L1, RPS15A, ERAL1, TPRKB, MTHFD1, SLIRP,
MBNL1, FASN, PRPF40A, MYO1A, FTSJ3, CPSF1, ANXA1, ETV6, SF3B2, MKI67, POLR1C, MYH9, MAGEE2, LARS1, HACD3, BZW1, RPL12, RPS4X, APRT, RBM10, EHD1, GSPT1, FUBP3, PDLIM7, SEC31A,
TRIM28, MAD1L1, ALKBH7, FLNA, SLC2A1, LRWD1, JUP, RPL37A, ARPC3, DDX27, SOS1, CCT3, GTPBP1, PSMD13, THAP1, FIP1L1, ATAD3A, SNX3, GSN, VIM, CNOT1, HADHB, NTPCR, DBN1, EIF2S3,
VPS36, NUP93, DHX9, GRWD1, SEC23B, FMR1, IST1, EIF4H, AURKA, SPTAN1, BRD7, PPT1, TAF9, RBM4, ERCC1, RPL19, PSME3, MAGED2, GNB1L, CDKN2AIP, IARS1, KANSL1, SURF2, VPS33A, MLH1,
NQO1, ACTR3B, EXOC1, FAF1, QARS, CRKL, MAP2K2, RNF17, SUMO2, MVP, BRK1, KTI12, ACTB, SRRM2, SIRT7, ARPC5, PSMA1, NACC1, GAPDH, KRT2, IPO7, YWHAB, BLVRB, TOP2B, PNP,
PTBP3, P3H1, RBBP7, TRIM21, MRE11, SVIL, RPL7, SPTBN1, DLD, TARDBP, EIF4A1, RSL1D1, MCM2, RIF1, CAPG, UCHL5, HNRNPF, ERBB3, SNAPC4, RPL7A, NUF2, TPX2, SEC31B, PUM1, ERCC6L,
PPME1, RPS28, HSPA1B, STAG1, SUPT16H, LRRC40, DYNC1LI2, EIF3A, PSMD9, HNRNPM, SEH1L, TUBB1, RPL3, EIF4E, MAP2K7, NSF, PFKP, CUL1, HSP90B1, PSMD3, RALY, PI4KA, RAD50, EEF2K, PSMA5,
CDC73, U2AF2, DNAJB11, CALU, RPL18A, SUPV3L1, HNRNPA1L2, PFKM, RFC2, AFG2B, DIMT1, EIF2S1, BRD8, INPP5D, TIA1, CTSD, SEPTIN9, ABCE1, RPS23, MACF1, FUBP1, NR2F2, SMARCD1, CYFIP2, BCAR3,
CNBP, PWP1, CPSF3, GTF2I, IK, PRPF8, CHERP, GRPEL1, SRSF7, SDCBP, NUP205, PAICS, GATAD2A, NCKAP1, PSMC1, SENP3, HSPA9, CFL1, USP24, SSBP1, ZYX, DYNLL1, SFPQ, FBL, STK24,
PUF60, SMARCE1, MYL4, EIF4A3, COPS6, CLP1, STON2, FLNC, HSPA12A, GPS2, NUDT21, ANXA7, INTS1, AQR, TARS1, AKAP8, KRT10, TBC1D15, KIFBP, FYN, MYO1B, CCT2, RPL13, ESD, TCOF1,
PPIA, RARS1, PTPN1, PDGFB, COPS5, RPL38, PURA, PARVA, CPSF7, LDLRAP1, ADAMTSL4, MRPS23, SMU1, ZNF638, TRUB1, ILK, RPL36A, GATAD2B, HTT, MAP2K4, CSTF3, PPP6R3, ATP5PO, PSMB2, NAPA,
PRCC, UTP18, DST, RPL10, WDR36, SNUPN, DIDO1, ACTN1, LRRC59, GALK1, ALAD, HLTF, PCM1, SCYL2, VAMP8, NUMA1, TXN, EIF3C, MED12L, ARAP1, CNOT3, H1-4, DDX6, BCL7C, EIF3I,
RPRD1B, PHGDH, EPPK1, EHD4, RPL31, FEN1, ARPC4, ANXA11, PSMC3, AP2B1, CHD3, LDHB, ATP9A, FUS, RPS12, PANK4, INPP5J, RPS14, PFDN2, PARP4, CNOT12, ANKRD17, NOP58, RBBP4, HNRNPA2B1,
IPO9, YWHAE, PSMD11, LENG9, TRAF6, TRIP13, PSMC4, CDC20, SRSF2, BYSL, PPP2R1A, STAG2, MATR3, CDC27, RAD18, HBA2, MCM3, ARF4, UBL4A, TUFM, H2AC19, BRD4, UBE2S, RBM39, USP39,
RUVBL2, INTS13, CTNND2, GNB4, ACTG1, ANAPC7, LARP4, WASL, CLTA, RPL13A, RANBP1, CFL2, ABI1, PSMB1, ACTG2, PKP3, TUBGCP3, FANCD2, SHROOM3, DCTN1, ELAVL1, TNPO1, SLC25A4, KIF2C, ACO2,
CSNK1A1, COPS3, ELF5, VCL, QKI, RPL27, TIAL1, LGALS1, PIK3CA, SMARCC1, SNRNP70, DDX39B, HNRNPDL, TAF5L, MLKL, DNAJC13, NCK1, FHOD1, H1-10, MIF, MAPK1, VDAC2, CHD4, CD2AP, APBB1IP,
CPNE3, EEF1B2, ESYT1, MACROH2A1, ANAPC1, ZC3HC1, IGF2BP1, SF1, HELLS, GSTP1, PARVB, LUC7L2, SNX2, MRTO4, DARS1, CDK9, MTREX, ZBTB7C, PBRM1, GSTK1, S100A7, LMNB1, LRRC47, CSNK2A2, RACK1,
SLC25A3, PYCR1, STAT5B, RAC1, YES1, PPP1R9B, RPN1, USP48, RPS27, DAPK3, TBL1XR1, SRSF1, CTTN, SF3B4, ITSN2, EIF2S2, DOCK8, SART1, NR2C2, PIK3C2B, ACTC1, ATP5F1A, BOLA2, NUP155, PSMA4,
ROCK2, TPM2, SYNCRIP, PRMT1, RUVBL1, PIK3R2, MBD3, SF3A3, RFC3, AK2, RPS6KA4, SART3, UGDH, CWC15, KIDINS220, EEF1A1, MED4, ARPC5L, SNRNP200, EBNA1BP2, KMT2D, RPS18, HBE1, VASP, XRN2,
RCC1, PDCD10, MSH6, PELO, POLR3E, USO1, PNN, CTNNA1, PRDX1, TOM1L1, DHX15, METTL1, ATRX, DDX23, S100A8, SNRPE, POLR2A, FANCI, RPS21, CORO1B, DIAPH3, SSUH2, ZNF326, FARSB, BAG1,
HSPA6, PPP1CC, BCLAF1, CCM2L, RBM7, WASF2, SND1, PIP4K2B, NAA38, EXOC5, AP2M1, LUZP2, DHX8, DNAH2, AP1B1, UBB, PIK3R1, KRT6A, PFN1, FN1, CLINT1, GLRX3, ENAH, THOC1, DUT,
MYO15B, CDC16, GNAI3, FSCN1, ILF3, PABPN1, RIOK1, GEMIN6, MACROD1, CD59, ATP5ME, GTF3C2, EIF3D, RPSA, AURKB, NIPBL, PPIL1, LRRK2, AKR7A2, YY1, XPO1, HSPE1, RPS10, TAF15, PTBP1,
CDK12, CTNND1, HTATSF1, INPP5K, EPN1, NCAPD2, PSMC6, TMOD3, SMC1A, RFC5, GAB1, BABAM1, PSMA7, COPA, PPFIA1, UACA, SRSF3, RPS13, XPO5, MYO18A, BUB1, SNRPD2, PIP4K2A, MCM6, H2BC9,
INTS3, SRSF4, ELF2, SNW1, HIRA, FLII, GNL2, HNRNPUL1, EFTUD2, CAPZA1, MYO1C, SH3GL1, YEATS4, INTS6, PCBP1, HDLBP, UNC45A, PDCD6, PIK3C2A, AFDN, ATXN2L, KHDRBS1, HNRNPA1, H1-5, AIMP2,
TNFAIP2, EIF2D, DNAJC7, H2AC4, PRMT5, RAP1B, TFRC, ERBB4, DDX46, DCTN2, NBN, RPS16, LIMS1, RANBP2, LUC7L3, ADNP, GART, SF3B3, RBMX, MEMO1, SRC, POLD1, ARHGEF1, PIP5K1B, FLNB,
TPM1, PPP2R1B, UBL5, GMPS, CLTC, ANLN, PRDX6, TUBB6, GSDME, MTA3, HIP1, CDC23, SAFB2, STAU1, TAGLN2, EXOC4, ATP5F1B, PRRC2C, DDX47, GNB1, HP1BP3, HSPB1, PSMC2, GNAS, NSUN2,
PPP1CA, SRP19, RFX1, RFX5, TUBG1, VAPA, DDX5, TWF1, CHD1L, KIF4A, DECR1, PPP1CB, SHOC2, TRMT1L, SNU13, TRAP1, PHB2, NIBAN2, HNRNPA0, SMARCC2, HSP90AA1, ARPC2, SCAF8, ASNS, HMGB1,
ECT2, MYL12A, TTC9C, GRB2, SRPK2, CALR, AARS1, SREK1, CCT5, TTK, EIF2B4, LUZP1, ANP32B, PICALM, PTGES3, CCT7, H2BC13, RPL35, DDX18, GOLGA7, BUB3, G3BP2, RPL23, PLK1, ERLIN1,
CCNB1, BRIX1, RNF2, PAK4, NFKB2, LONP1, DOCK2, SRSF9, PLEC, UBE2N, VCP, TRIP12, RBM17, PRDX2, ELP1, MPRIP, BTAF1, EPRS1, EDC4, WAPL, PDCD6IP, PSTPIP2, CPSF4, TTLL12, FKBP4,
KNL1, CLIC1, TUBB4B, TUBA3E, MCM7, GSTM1, RFC4, HBS1L, PCBP2, SMC4, ARGLU1, HEATR1, NELFB, EEF1E1, CTSH, RPL10A, EMD, PSMD12, CD44, RPS20, SIN3A, RPL35A, PAXIP1, RPL24, YTHDF2,
UBR4, SUMO1, KRT18, U2SURP, NELFCD, YBX3, FER, ERBB2, UFM1, ATM, SDHA, XRCC6, INPPL1, SMARCAD1, CCT4, LMNA, MAP2K3, RANGAP1, RAB35, WDR33, TBL2, DHX30, CAD, YBX1, HNRNPA3,
NCAPG, RHOG, EXOC2, NDC80, KRT1, CAPRIN1, HSPA8, MRPS9, PIP5K1A, MYO6, SRP68, MYH14, HSPA1L, HSD17B10, SYNPO, RAP2B, SCAP, SF3B1, WAS, LIMA1, UBAP2L, CCAR1, SRPK1, ACTR1A, SCRIB,
XRCC5, CDK1, VTA1, CSE1L, RNF130, MYBBP1A, PUM2, HLA-B, DDX42, SRM, TOMM34, AGFG1, STOM, DNM2, RPA1, RPLP2, IQGAP1, EEF1D, CSK, RPL4, HIP1R, SRP72, CRTAP, RPS11, DNAJA2,
RNF32-DT, KPNA2, RPL32, RPS6KB2, NIF3L1, RCOR1, PRPF19, GULP1, TUBB, CNOT10, RPL30, IPO5, TP53RK, TUBB3, SNRPD1, CBL, LACTB, RPS9, DKC1, GTF3C1, DNAJA1, GNL3, DDB1, NSUN5, ABCF1,
KRT16, PSMA6, EEF2, NFIC, MYL6, HDAC2, DRG1, SNX12, DDX19A, CHMP4B, SNRPD3, STMN1, ESR1, MPP2, SUGT1, SEC23A, DNMT1, DDX19B, AP2A1, PES1, GTF3C4, GOLGB1, ARFIP1, RPL15, BAZ1A,
H3C2, RPS24, RAB10, ALDH18A1, PKN2, TPD52L2, KRT8, LYAR, HBG1, SDHB, VCAM1, DHPS, TUBA1C, SNRNP40, GNB2, EIF3K, PRKAG1, RPS19, UBN1, AP3B1, RPS25, EWSR1, HSPBP1, EEFSEC, AP2S1,
RBM45, LSM3, RPS6, EIF3B, METTL13, ORC2, SYMPK, HNRNPAB, DDX54, MAP4, SMARCA2, BCAS2, RPS3, IMPDH2, PDHA1, ITGB1, RPL23A, NACA, VAV3, PAK1, DDX1, GTF3C5, UTP3, MARS1, CAND1,
WDR18, CSNK2B, YWHAZ, PPA1, ANXA2, NF1, HNRNPH1, CHMP2A, HSP90AB1, UBE2M, CAPNS1, LMO7, NRG1, CBX3, PRKDC, TOP1, RPN2, HBZ, SRP9, PLRG1, HNRNPH2, UBE2Q1, SETX, NOLC1, RCC2,
EIF4A2, ACTL6A, HMGA1, GTF2B, NUDC, POGZ, TPR, ITPK1, NDUFA2, PMVK, MED16, U2AF1, TUBGCP4, TOX4, PCF11, RAB8A, UBC, SCIN, TAOK1, ETF1, UPF2, RAB5C, MRPL19, SMARCA5, EPB41L3,
SF3A2, MYO3B, TUBGCP2, ARFGEF2, CDK3, FLOT1, SARS1, TAOK2, ACTN4, NUP153, VDAC1, COPB2, HK2, PGAM5, EIF5B, RAD21, PSMD2, WDR4, STAB1, GLYR1, PSMC5, WDR5, HCLS1, YARS1, GEMIN4,
GOLGA2, CARD10, UBA5, MSN, SQSTM1, TUBA4A, RPL21, PIK3R3, YLPM1, CBR1, SLC25A5, HDAC1, SNRPB2, AHNAK, COPG1, CHD7, CLASP1, OPTN, XPO6, RBM15, TSG101, GNA14, PABPC1, OGT, ACSM3,
RPS3A, RPL18, CPSF2, NUP214, H3-4, OXSR1, EPS8L2, HNRNPR, TNIK, HNRNPU, KDM1A, NUP188, MORF4L2, CHCHD3, WIZ, G3BP1, MED12, S100A6, RPL11, DTYMK, TUBA1B, RBM14, RACGAP1, USP10, GSTM3,
GANAB, TFAM, PSMD1, POLE, HTRA1, ATR, NDUFS1, ABLIM3, EPB41L5, GNB3, HSPD1, API5, UBTF, PIK3CB, ABLIM1, NAT10, PTPN11, GCN1, SMN2, RPS26, VRK1, EIF3L, CDC5L, DEPDC7, SMC3,
MDH2, PRPF3, ARSB, LARP1, EXOC7, EIF3G, NCAPH, NEXN, EIF4G2, HAUS7, OLA1, SPEN, PRKACB, ORC3, SRP14, FERMT3, EXOC3, GP1BB, NOP2, PIK3CD, SERPINH1, PIP5K1C, LRRC1, MAP7, PAWR,
PTPN23, SAR1B, PCMT1, HBG2, DDX39A, DNM1L, SNRPF, RPS7, ABI2, NCOR1, PCNT, NOP56, BAK1, RPLP0, RHOJ, SRP54, PRDX3, PELP1, AFG2A

Link: http://www.ncbi.nlm.nih.gov/gene/10097
